GO0045335 phagocytic vesicle
Homo sapiens, miEAA, miRWalk GO mature

microRNAs (38):
- hsa-let-7b-5p
- hsa-miR-1-3p
- hsa-miR-106b-5p
- hsa-miR-122-5p
- hsa-miR-124-3p
- hsa-miR-125a-5p
- hsa-miR-1301-3p
- hsa-miR-142-3p
- hsa-miR-155-5p
- hsa-miR-186-5p
- hsa-miR-18a-5p
- hsa-miR-191-5p
- hsa-miR-192-5p
- hsa-miR-196a-5p
- hsa-miR-19a-3p
- hsa-miR-214-3p
- hsa-miR-215-5p
- hsa-miR-221-3p
- hsa-miR-222-3p
- hsa-miR-24-3p
- hsa-miR-25-3p
- hsa-miR-26a-5p
- hsa-miR-26b-5p
- hsa-miR-27a-3p
- hsa-mir-31
- hsa-miR-32-5p
- hsa-miR-320a-3p
- hsa-miR-324-3p
- hsa-miR-335-5p
- hsa-miR-33a-5p
- hsa-miR-33b-5p
- hsa-miR-484
- hsa-miR-615-3p
- hsa-miR-7-5p
- hsa-miR-758-3p
- hsa-miR-92a-3p
- hsa-miR-93-5p
- hsa-miR-98-5p
